Phenotype: delayed hair appearance
Species: Mus musculus
Database: Mouse Genome Informatics, Mammalian Phenotype annotations of single-gene genotypes
Description: late onset of the first appearance of the fur
Identifier: MP:0000422
Synonyms: delayed hair growth
Parent terms: is a abnormal hair growth

Genes whose perturbation gives this phenotype (21):
- Acp2 (acid phosphatase 2, lysosomal): Acp2<nax>/Acp2<nax> PMID:15503243
- Alk (anaplastic lymphoma kinase): Alk<tm2.1Ics>/Alk<tm2.1Ics> PMID:24811761
- Alx4 (aristaless-like homeobox 4): Alx4<m1Btlr>/Alx4<m1Btlr>
- Ass1 (argininosuccinate synthetase 1): Ass1<fold>/Ass1<fold>; Ass1<fold>/Ass1<fold> PMID:20724589; Ass1<bar>/Ass1<fold> PMID:20724589
- Atf4 (activating transcription factor 4): Atf4<tm1Tow>/Atf4<tm1Tow> PMID:11806972
- ba (bare): ba/ba
- Ctsl (cathepsin L): Ctsl<tm1Cptr>/Ctsl<tm1Cptr> PMID:11023992; Ctsl<nkt>/Ctsl<nkt> PMID:12163394
- Edaradd (EDAR associated via death domain): Edaradd<cr>/Edaradd<cr> PMID:24539712
- Egfr (epidermal growth factor receptor): Egfr<tm1Mag>/Egfr<tm1Mag> PMID:7618084; Egfr<tm2(EGFR)Wag>/Egfr<tm2(EGFR)Wag> PMID:12925580
- Eml1 (echinoderm microtubule associated protein like 1): Eml1<heco>/Eml1<heco> PMID:18562329
- Fa2h (fatty acid 2-hydroxylase): Fa2h<tm1Meck>/Fa2h<tm1Meck> PMID:21628453
- Grhl1 (grainyhead like transcription factor 1): Grhl1<tm1Jane>/Grhl1<tm1Jane> PMID:18288204
- gs (glabrous): gs/gs
- Lbr (lamin B receptor): Lbr<ic>/Lbr<ic>
- Map1b (microtubule-associated protein 1B): Map1b<tm1Prop>/Map1b<tm1Prop> PMID:11121433
- mt-Rnr2 (16S rRNA, mitochondrial): mt-Rnr2<m1Dwa> PMID:11106380
- Otc (ornithine transcarbamylase): Otc<spf>/Otc<+>
- soc (soft coat): soc/soc
- Sox18 (SRY (sex determining region Y)-box 18): Sox18<Ra-Op>/Sox18<+>
- Spta1 (spectrin alpha, erythrocytic 1): Spta1<ihj>/Spta1<ihj>
- Thra (thyroid hormone receptor alpha): Thra<tm1Brnt>/Thra<+> PMID:12869545
